N-acylmannosamine kinase activity
Escherichia coli K-12, Gene Ontology annotations

Catalysis of the reaction: ATP + N-acyl-D-mannosamine = ADP + N-acyl-D-mannosamine 6-phosphate.

Identifier: GO:0009384
Parent terms: is a phosphotransferase activity, alcohol group as acceptor; is a carbohydrate kinase activity
Aspect: molecular function
Evidence codes: IBA biological aspect of ancestor; IDA direct assay; IEA electronic annotation

Genes annotated directly (1):
- nanK (N-acetylmannosamine kinase): enables, IDA PMID:15157072; IDA PMID:17979299; IEA; IBA
